# PMC4391941-ppat.1004737.s013.pdf-4-IRF2 IRF2

Organism: Homo sapiens
Source: Enrichr library Rummagene transcription factors
Set type: gene sets mined from supplementary tables of open-access papers
Resource: https://rummagene.com/

Genes (38):
ATF1, ATF2, ATF3, ATF4, ATF5, ATF6, ATF6B, ATF7, CITED4, CREB1, CREB3, CREB3L1, CREB3L4, CREBBP, EGR1, ELK3, EP300, IGF2BP1, JDP2, JUN, JUNB, NFKB2, RARG, REL, RXRB,
SCPEP1, SOCS2, SOCS6, SOX10, SOX17, SOX21, SOX3, SOX30, SOX4, SOX9, SP2, SP3, TP53

Study: PMC4391941
